# epoxide

Organism: Homo sapiens
Source: Harmonizome dataset GeneRIF Biological Term Annotations
Set type: biological term
Association: gene-biological term associations from literature-supported statements describing functions of genes
Measurement: association by literature curation

Genes (23):
AKT1, CYP21A2, EPHX3, VKORC1, CEBPA, PPARG, SP1, GATA4, EPHX4, CYP2C9, EPHX1, PTK2B, NQO1, EPHX2, CYP3A5, GMCL2, CYP17A1, NAT2, TP53, SP3, POLI, DNMT3A, DNMT3B
